Organism: Homo sapiens
Source: ChEA3 tissue library, colon
Content: genes co-expressed with the factor in samples of this tissue

Co-expressed genes (300):
DNAJC24, C12orf43, EXOSC3, DFFB, LLPH, ASCC1, TATDN1, ALG9, ZNHIT6, ABHD13, PSTK, BLOC1S2, HDAC2, MIX23, SLC25A53, TUBGCP5, MTHFD1, E2F6, CTC-487M23.8, MRPL44, GTF2E1, GCFC2, ZNG1F, DTNBP1, RAD51B,
ANAPC10, RAD51C, SNRNP40, TBC1D31, SLC35E2A, ZNF771, TOP3A, MRFAP1L1, SDAD1, OTUB1, HAUS2, RP11-474G23.1, PEX14, OSGEPL1, DDX20, PEDS1, H4C5, PTRH2, LIPT1, MRPL40, NUP42, OGFOD1, ELF2, EFCAB11, TIMM8A,
CISD1, TSLIG1, DNAJC19, ZNF687, PIK3R4, FSAF1, POLR2D, DR1, MRPL36, RIT1, CIDECP1, ELOC, ADRM1, EMC4, NUP62CL, ECD, RP11-286N22.8, BTD, RP11-196G11.1, ZNF691, IMMP1L, HIKESHI, SGK3, HMGN3, LACTB,
DMAC1, GEMIN7, C10orf95, SLIRP, SPRTN, INTS4, CARS1, ZP3, HAUS7, ALKBH3, MPV17, POLE2, ZNF232, TECR, METTL5, DNAJC17, ZNRD2, ABCC11, HSD17B1, UBALD1, CDADC1, MRPL48, RP11-446E24.4, ZNF767P, PRKAR1B,
JSRP1, GTPBP8, SOCS4, PPIL6, CTD-2583A14.10, RP1-34B20.21, GJB7, DUSP12, POLR2I, MFSD8, NIP7, SMIM11B, PIN1, ZDHHC13, NDUFA12, SUGT1, ATP5IF1, SFXN5, TMEM187, PDCL3, POMK, PEX16, CHLSN, TTLL4, SDHAF4,
HACE1, METAP1, SNAPC2, TTC33, PIGF, COPS5, TPM3, TBP, SOX30, RPL23AP82, SRPRB, RP11-561C5.4, SARNP, EEF1E1, TMEM69, CHCHD3, RP11-849H4.2, COMMD3-BMI1, NSRP1, GARIN5A, SPIN2B, ZFP64, KIF9, RPP38, AL358852.1,
RPF1, ZNF346, PSMD10, CYP39A1, NOL11, SLC29A3, ARL3, FDX1, FXYD5, CAMTA1, CAAP1, ZNF576, TIGAR, RP11-977G19.10, CIAPIN1, H3C8, GTF3C5, TMBIM1, PLEKHB1, SPRYD4, TTC17, ARL6IP6, LMAN2L, CMTM7, CHAC2,
AIFM2, MRPS17, PMS2P7, BFAR, UBE2E2, CCDC159, CWC22, NTHL1, GATB, PIGBOS1, RETREG3, RBKS, ZNG1C, SCFD1, H4C8, NELFCD, DPY19L2P3, TMEM11, BLOC1S4, LSM6, PPP1R7, STOML1, ORC3, NDC1, COMMD5,
STX8, C11orf98, ATP6V1E1, H4C15, AUP1, RP11-1134I14.2, ARID4B, SUPT3H, TMEM143, ANAPC15, PFDN2, C1orf74, DUSP28, PIBF1, CINP, UBE2C, METTL2A, PSMD2, C1orf52, SLC25A15, IFIH1, PSMD4, RBM42, UBE2L3, CDPF1,
SBDSP1, CENPS-CORT, RPS26, ZNF226, BOLA2, ATP5PF, PMS2P4, TAMM41, HSD17B7P2, DCPS, SNX8, MRPL46, ZBTB45, MTHFD2L, GPN3, ATP6AP1, PMF1-BGLAP, CKS1B, FAM174C, ADGRF3, STPG1, TMLHE, C2orf76, MIPEP, BOLA3,
ZSWIM1, FLAD1, CPSF4, NAA38, NDUFC2-KCTD14, GMCL1, METTL14, TTC9C, PPAN, NDUFAF6, ATP6V1G1, RP4-613B23.5, NAA16, DCAKD, ACTR3C, TREX1, ABHD8, PCTP, ZNF282, MRPL57, IQSEC2, MED19, POLD4, TRMT2B, EIF2B1,
MRPL11, CENPM, SSBP2, ERCC8, GDF9, OTUD6B, ATF1, TRIP4, TMEM134, SPA17, DET1, TM9SF1, NABP2, PRR34, POLR2K, MSL2, DTD2, TTC5, DUS4L, TMEM258, TPST2, COPS7B, C19orf53, AK8, ENY2

Transcription factor: ZNF786 (zinc finger protein 786)
